Gene list: CAPAN-1
Species: Homo sapiens
Database: Harmonizome dataset Sanger Dependency Map Cancer Cell Line Proteomics
Description: cell line derived from Pancreatic Carcinoma Metastasis (Cell Model Passports, SIDM00934)
Link: https://cellmodelpassports.sanger.ac.uk/passports/SIDM00934
Set type: cell line
Association: gene-cell line associations by differential expression of genes across cell lines
Measurement: protein expression by mass spectrometry

Higher abundance (99):
- ABHD11 (abhydrolase domain containing 11)
- ACAD8 (acyl-CoA dehydrogenase family member 8)
- ACADS (acyl-CoA dehydrogenase short chain)
- ADAM10 (ADAM metallopeptidase domain 10)
- AFG3L2 (AFG3 like matrix AAA peptidase subunit 2)
- AGFG2 (ArfGAP with FG repeats 2)
- ALDH1A3 (aldehyde dehydrogenase 1 family member A3)
- ALG5 (ALG5 dolichyl-phosphate beta-glucosyltransferase)
- ANXA11 (annexin A11)
- ANXA4 (annexin A4)
- AP1B1 (adaptor related protein complex 1 subunit beta 1)
- AP1G1 (adaptor related protein complex 1 subunit gamma 1)
- AP1M2 (adaptor related protein complex 1 subunit mu 2)
- AP1S1 (adaptor related protein complex 1 subunit sigma 1)
- ARL1 (ARF like GTPase 1)
- ARL6IP1 (ARL6 interacting reticulophagy regulator 1)
- ASS1 (argininosuccinate synthase 1)
- ATAD1 (ATPase family AAA domain containing 1)
- BAIAP2L1 (BAR/IMD domain containing adaptor protein 2 like 1)
- BET1 (Bet1 golgi vesicular membrane trafficking protein)
- BROX (BRO1 domain and CAAX motif containing)
- CAMK2G (calcium/calmodulin dependent protein kinase II gamma)
- CAMSAP2 (calmodulin regulated spectrin associated protein family member 2)
- CAPN1 (calpain 1)
- CAPN5 (calpain 5)
- CIB1 (calcium and integrin binding 1)
- CLINT1 (clathrin interactor 1)
- CLTC (clathrin heavy chain)
- COASY (Coenzyme A synthase)
- COX4I1 (cytochrome c oxidase subunit 4I1)
- COX6C (cytochrome c oxidase subunit 6C)
- COX7A2 (cytochrome c oxidase subunit 7A2)
- COX7C (cytochrome c oxidase subunit 7C)
- CPT2 (carnitine palmitoyltransferase 2)
- CRYZ (crystallin zeta)
- CSNK1A1 (casein kinase 1 alpha 1)
- CUL4B (cullin 4B)
- CYB5B (cytochrome b5 type B)
- CYBA (cytochrome b-245 alpha chain)
- CYP51A1 (cytochrome P450 family 51 subfamily A member 1)
- DCAF16 (DDB1 and CUL4 associated factor 16)
- DMBT1 (deleted in malignant brain tumors 1)
- EARS2 (glutamyl-tRNA synthetase 2, mitochondrial)
- FLNB (filamin B)
- GDA (guanine deaminase)
- GFM1 (G elongation factor mitochondrial 1)
- GHDC (GH3 domain containing)
- HIBCH (3-hydroxyisobutyryl-CoA hydrolase)
- HINT2 (histidine triad nucleotide binding protein 2)
- HSD17B12 (hydroxysteroid 17-beta dehydrogenase 12)
- HSD17B2 (hydroxysteroid 17-beta dehydrogenase 2)
- IDH1 (isocitrate dehydrogenase (NADP(+)) 1)
- IDH3B (isocitrate dehydrogenase (NAD(+)) 3 non-catalytic subunit beta)
- INF2 (inverted formin 2)
- LACTB2 (lactamase beta 2)
- LCN2 (lipocalin 2)
- LOC100129924
- LOC105369582
- LPCAT4 (lysophosphatidylcholine acyltransferase 4)
- MCCC1 (methylcrotonyl-CoA carboxylase subunit 1)
- MIA2 (MIA SH3 domain ER export factor 2)
- MIER1 (MIER1 transcriptional regulator)
- MLEC (malectin)
- MOB4 (MOB family member 4, phocein)
- MT-CO2 (mitochondrially encoded cytochrome c oxidase II)
- MYO15A (myosin XVA)
- MYO1E (myosin IE)
- OXLD1 (oxidoreductase like domain containing 1)
- PHLDB2 (pleckstrin homology like domain family B member 2)
- PIEZO1 (piezo type mechanosensitive ion channel component 1 (Er blood group))
- PIGR (polymeric immunoglobulin receptor)
- PLAT (plasminogen activator, tissue type)
- PLXNB2 (plexin B2)
- POLB (DNA polymerase beta)
- RAB25 (RAB25, member RAS oncogene family)
- RAB8A (RAB8A, member RAS oncogene family)
- RAF1 (Raf-1 proto-oncogene, serine/threonine kinase)
- REEP6 (receptor accessory protein 6)
- RPTOR (regulatory associated protein of MTOR complex 1)
- RTN3 (reticulon 3)
- SCCPDH (saccharopine dehydrogenase (putative))
- SF3B3 (splicing factor 3b subunit 3)
- SLC23A3 (solute carrier family 23 member 3)
- SLMAP (sarcolemma associated protein)
- SNX33 (sorting nexin 33)
- SRD5A3 (steroid 5 alpha-reductase 3)
- SUCLA2 (succinate-CoA ligase ADP-forming subunit beta)
- THEM6 (thioesterase superfamily member 6)
- TM9SF2 (transmembrane 9 superfamily member 2)
- TMED3 (transmembrane p24 trafficking protein 3)
- TMEM63A (transmembrane protein 63A)
- TMOD1 (tropomodulin 1)
- TMX2 (thioredoxin related transmembrane protein 2)
- TNFAIP2 (TNF alpha induced protein 2)
- VAPA (VAMP associated protein A)
- VILL (villin like)
- VPS39 (VPS39 subunit of HOPS complex)
- ZBTB48 (zinc finger and BTB domain containing 48)
- ZNF768 (zinc finger protein 768)

Lower abundance (99):
AAMDC, ABT1, ANAPC10, ARL6IP4, ARMCX2, ARSA, B4GALT7, BICD2, BLTP3A, BRD2, BRD4, BSPRY, BTD, CA12, CAAP1, CALCOCO1, CAV1, CBX2, CD37, CD46, CDK2AP1, CRACR2B, CUEDC2, CXXC5, DNAH11,
DTD1, EIF2D, ERAP1, FOXK2, FUBP3, GEMIN4, GMNN, GOPC, GTF2E2, HAUS7, HELLS, HELZ, HLA-DRB4, KDM3B, KIF4A, KIFC1, KNSTRN, LAIR1, LAMC3, LDHB, LGALS2, LMNB1, LTV1, LY75, LYAR,
MAGED2, MAP1B, MAP2K2, MCRIP2, MNAT1, MPZL1, MTERF3, MTMR1, MTTP, NCR3LG1, NHSL1, ORC4, OSBPL6, PCBD2, PDRG1, PET117, PHF6, PLAG1, PRPF18, PRPF39, RAB23, RBBP6, RNGTT, ROMO1, RPRD1A,
RSAD1, SEMA3C, SETD7, SIDT1, SLAIN2, SLBP, SLN, SMARCD1, SPAG5, SRR, STK26, STX1A, SUPT20HL1, TBC1D13, TBCEL, TCF20, UCHL1, USP29, USP48, WBP4, WNK2, XRN2, XYLT1, ZCCHC9
